# Vitamin K deficiency hemorrhagic disease

Organism: Homo sapiens
Source: Enrichr library Jensen DISEASES
Set type: genes associated with a disease
Resource: http://diseases.jensenlab.org/

Genes (10):
MGP, PROS1, BGLAP, VKORC1, GGCX, F2, MAPKAPK5, F9, ARSL, F7
